Organism: Bos taurus
Source: Gene Ontology annotations
Aspect: biological process
Evidence codes: IEA electronic annotation; ISS sequence or structural similarity

Genes annotated directly (1):
- FADD (Fas associated via death domain): involved in, ISS; IEA

GO term: negative regulation of activation-induced cell death of T cells
Any process that stops, prevents, or reduces the frequency, rate or extent of activation-induced cell death of T cells.
Identifier: GO:0070236
Synonyms: down regulation of activation-induced cell death of T cells; down-regulation of activation-induced cell death of T cells; downregulation of activation-induced cell death of T cells; negative regulation of activation-induced cell death of T lymphocytes; negative regulation of activation-induced cell death of T-cells; negative regulation of activation-induced cell death of T-lymphocytes
Parent terms: is a negative regulation of immune system process; is a negative regulation of T cell apoptotic process; is a regulation of activation-induced cell death of T cells
Regulates: negatively regulates activation-induced cell death of T cells
